Organism: Homo sapiens
Source: KEA3, GTEx.coexp library
Content: genes co-expressed with the kinase across GTEx samples

Co-expressed genes (300):
HAUS4, DPEP2, KCNE3, CXCR2, NLRP12, HCK, LAT2, ZNF230, GIMAP2, FYB1, GCA, HCG27, TSEN34, CYBA, FCGR2A, FCGR1BP, LRRC25, CNN2, NCF4, RARA-AS1, RASGRP4, PPP1R3D, NLRC4, BIN2, APOBEC3A,
FGD3, ALPL, APBB1IP, AOAH-IT1, LILRA2, IRAK4, SHISA5, C19orf38, HCLS1, TNFSF8, SIRPB2, GPR132, IL10RB, ICAM3, APAF1, PSTPIP1, CKLF, QTGAL, CGAS, RIPOR2, TRIM25, CAP1, TLR8, EVI2B, AIM2,
PGS1, MOB3A, ZBTB34, MYO1F, GAPT, CSF3R, P2RY13, LILRA5, LILRA1, ABTB1, FADD, PTAFR, LINC02908, ARL11, PYCARD, LILRB3, TASL, LINC01907, LINC01270, RIPK3, FKBP15, MCTP2, GMFG, RALB, MILR1,
LINC01271, TYROBP, CLEC12A, RPS6KA1, RGL4, SNX20, SECTM1, PEAK3, PIRAT1, WAS, GRK6, STX3, LINC02285, CYB5R4, ITGB2, RNASE6, PELATON, MANBA, TAS2R40, CXCR1, LILRA6, FCER1G, DDX60L, RIN3, ATP6V0E1,
FPR2, SHKBP1, NUMB, ALOX5AP, CD33, FAM151B, OSCAR, IL18RAP, UBR5-DT, S100Z, MEFV, TRIM21, XPO6, TBXAS1, SLC9A8, SLC22A4, RNF149, IGSF6, LY96, PLBD1, SKAP2, AQP9, GPR141, ITGAM, AP5B1,
PSMB8-AS1, PLXNC1, TPK1, IRF2, ARHGAP9, RNF135, ST20, LCP1, TNFRSF10C, KIAA0825, MCEMP1, NAIP, ADGRE2, VASP, LINC01410, ST8SIA4, IFITM2, NADK, GLIPR2, NCF2, MNDA, TALDO1, H3-3A, CASP8, VNN2,
CARD8-AS1, NFAM1, RAB32, LRP10, ZNF319, HLA-C, SELL, SMAP2, CSF2RA, JAML, IMPDH1, HRH2, B9D2, ARHGAP25, ALOX5, TLR4, IRAK3, C14orf93, SYK, ARPC1B, TLR5, ZDHHC18, CXorf38, ARPC4, IL17RA,
TLR6, MXD3, KCNH7, CLIC1, TMEM260, NFE4, NCF4-AS1, SLA, LAPTM5, ARAP1, FAM157A, CYTH4, NSUN3, RESF1, LYN, CDC42SE1, C5AR2, ELF4, MSRB1, JAK3, CYP1B1-AS1, CIDEB, TLR1, SP110, SIRPB1,
ALPK1, PARP4, MYD88, ARHGDIB, HK3, APOBR, VSIR, SIGLEC7, CEACAM4, MSL3, HACD4, CCR2, C1orf162, SIGLEC14, GPR65, GPSM3, KCNE1, PIK3CG, PTPRC, FLOT2, RP2, CASP4, ARPC5, CCNDBP1, RAB27A,
OSTF1, HPSE, SPI1, CLEC4A, NMI, SRGN, NFE2, IFNGR2, CSF2RB, PYGL, PPM1M, CPPED1, DOK1, ADAM8, SLC12A9, CLEC4D, RGS18, SDF2, LINC00243, C16orf54, SWSAP1, CD300LF, ARHGAP30, CD53, LINC00954,
S1PR4, CASP5, MAPK14, LINC00937, TNFSF13B, ZNF701, VAV1, RGS19, CRLF3, GMIP, CARD16, SIGLEC5, CASP1, TLR2, DHRS13, CTBS, CLEC4E, SIGLEC9, FUT7, DOK3, NHSL2, PRKCD, MR1, AGTRAP, NCF1B,
CYBC1, FRAT2, TREML2, SELPLG, PIK3CD, FRAT1, FFAR2, PIGB, VIM-AS1, STK17B, TIPE2, PIK3CD-AS1, TRIP4, NCF1C, LINC00528, SOWAHD, CR1, FPR1, USB1, UNC13D, LITAF, ZNF467, CARD6, BST1, FGR

Kinase: RNASEL (ribonuclease L)
